Disease: neuritis
Species: Caenorhabditis elegans
Database: Alliance of Genome Resources disease annotations
Description: A general term indicating inflammation of a peripheral or cranial nerve. Clinical manifestation may include PAIN; PARESTHESIAS; PARESIS; or HYPESTHESIA.
Identifier: DOID:1803
Synonyms: neuritides; Peripheral Neuritides; Peripheral Neuritis; Polyneuritides; Polyneuritis; Sensory Neuritides
Parent terms: is a peripheral nervous system disease; is a neuropathy; is a Inflammation
Child terms with annotated genes: mononeuritis (104)
Evidence codes: IEA electronic annotation

Associated genes (12):
- rho-1 (Ras-like GTP-binding protein rhoA): marker via orthology, IEA based on Rhoa (Rno)
- zmp-6 (Peptidase metallopeptidase domain-containing protein): marker via orthology, IEA based on Mmp7 (Rno)
- apl-1 (Amyloid-beta-like protein): implicated via orthology, IEA based on App (Rno)
- zmp-2 (Matrix metalloproteinase-B): marker via orthology, IEA based on Mmp9 (Rno)
- cav-1 (Caveolin;Caveolin-1): marker via orthology, IEA based on Cav1 (Rno)
- dhod-1 (Dihydroorotate dehydrogenase (quinone), mitochondrial): implicated via orthology, IEA based on Dhodh (Rno)
- hmgr-1 (3-hydroxy-3-methylglutaryl coenzyme A reductase): implicated via orthology, IEA based on Hmgcr (Rno)
- K03B8.6 (uncharacterized protein): marker via orthology, IEA based on Mmp9 (Rno)
- zmp-3 (Matrix metalloproteinase-C): marker via orthology, IEA based on Mmp9 (Rno)
- tol-1 (TIR domain-containing protein): marker via orthology, IEA based on Tlr4 (Rno)
- unc-40 (Netrin receptor unc-40): marker via orthology, IEA based on Dcc (Rno)
- hif-1 (Hypoxia-inducible factor 1;PAS domain-containing protein): marker via orthology, IEA based on Epas1 (Rno), Hif1a (Rno)

Further genes annotated to more specific terms (99):
irk-3, zig-10, hyl-2, hmg-1.2, lmp-2, ctl-3, clp-1, ran-1, sod-5, ced-3, clp-7, src-1, unc-54, lmp-1, srp-8, kars-1, R09H10.3, shw-1, cki-2, rgs-10, skp-1, clec-86, fubl-4, gpx-3, fubl-3,
cca-1, fubl-1, src-2, ctl-2, W08F4.3, osm-9, cri-2, let-23, qars-1, rpsa-1, ocr-4, fubl-2, M106.7, csp-3, egl-36, egl-15, shw-3, ver-1, myo-5, nmat-2, dyc-1, sox-2, drag-1, Y38H6C.8, myo-1,
ran-2, vglu-3, ZK697.8, dbn-1, ocr-1, ifa-3, kpc-1, nmat-1, clp-3, rgs-7, gsk-3, blos-2, cat-4, ifa-1, rgs-11, nmr-1, npp-9, srp-2, gpx-5, srp-7, irk-2, mua-6, srp-6, sod-1, lrp-2,
exc-7, F59F5.3, vglu-2, nmr-2, npr-24, Y73B6BL.289, myo-3, myo-2, clp-6, clp-4, jun-1, cah-6, let-363, C32D5.12, ctl-1, egl-19, nlg-1, eat-4, clc-5, gpx-4, pcn-1, hyl-1, cki-1, bag-1
